Organism: Drosophila melanogaster
Source: Gene Ontology annotations
Aspect: cellular component
Evidence codes: IBA biological aspect of ancestor; IEA electronic annotation

Genes annotated directly (3):
- CG7907 (uncharacterized protein): part of, IEA; IBA
- Cbp80 (cap binding protein 80): part of, IEA; IBA
- Cbp20 (cap binding protein 20): part of, IEA; IBA

GO term: nuclear cap binding complex
A conserved heterodimeric protein complex that binds to the 5' terminal cap structure m7G(5')ppp(5')N of nascent eukaryotic RNA polymerase II transcripts such as pre-mRNA and U snRNA. The consists of proteins known as CBP20 and CBP80, binds to cap structures in the nucleus, and is involved in pre-mRNA splicing, 3'-end formation, and RNA nuclear export.
Identifier: GO:0005846
Synonyms: nuclear CBC
Parent terms: is a RNA cap binding complex
